Phenotype: outer photoreceptor cell
Species: Drosophila melanogaster
Database: FlyBase phenotype annotations (phenotypic class, or the anatomical structure affected)
Description: An eye photoreceptor cell whose rhabdomere is part of the outer trapezoid of rhabdomeres of each ommatidium. There are six of these per ommatidium. Each has a single axon that projects along a single lamina optic cartridge within which it makes extensive synaptic connections before terminating in the proximal lamina. It is strongly presynaptic to lamina monopolar neurons L1 and L2 and the lamina intrinsic (amacrine) neuron (Rivera-Alba et al., 2011).
Identifier: FBbt:00006007
Synonyms: photoreceptor cell R1-6
Parent terms: is a eye photoreceptor cell
Child terms with annotated genes: photoreceptor cell R1 (83); photoreceptor cell R2 (78); photoreceptor cell R3 (88); photoreceptor cell R4 (96); photoreceptor cell R5 (77); photoreceptor cell R6 (82)

Genes whose perturbation gives this phenotype (29):
- Abi (Abelson interacting protein): Abi<Δ20> (third instar larval stage) PMID:21900504
- aux (auxilin): aux<I670K> (increased number) PMID:16682530
- csw (corkscrew): csw<CS.hs.2sev> PMID:16481357; csw<G547E.hs.2sev> PMID:16481357
- ktub (king tubby): ktub<115-4> (conditional) PMID:23228091
- lqf (liquid facets): lqf<glrs.Tag:FLAG> (ectopic) PMID:17179082
- Moe (Moesin): Moe<PL54> (pupal stage, somatic clone) PMID:31371377
- ninaE (neither inactivation nor afterpotential E): ninaE<17> (adult stage, progressive) PMID:26195627
- norpA (no receptor potential A): norpA<P24> PMID:32716137
- p53 (p53): p53<UAS.cJa> PMID:19339992
- PDZ-GEF (PDZ domain-containing guanine nucleotide exchange factor): PDZ-GEF<E-174> PMID:24899161
- pnt (pointed): pnt<p2p3> (decreased number, larval stage, somatic clone - tissue specific) PMID:33253156
- Rab18 (Rab18): Rab18<CRISPR> (adult stage) PMID:33666175
- Rab19 (Rab19): Rab19<Gal4-KO> (adult stage) PMID:33666175
- Rab21 (Rab21): Rab21<CRISPR> (adult stage) PMID:33666175
- Rab23 (Rab23): Rab23<CRISPR> (adult stage) PMID:33666175
- Rab26 (Rab26): Rab26<CRISPR> (adult stage) PMID:33666175
- Rab27 (Rab27): Rab27<Gal4-KO> (adult stage) PMID:33666175
- Rab30 (Rab30): Rab30<Gal4-KO> (adult stage) PMID:33666175
- Rab32 (Rab32): Rab32<ltd-1> (adult stage) PMID:33666175
- Rab4 (Rab4): Rab4<Gal4-KO> (adult stage) PMID:33666175
- Rab40 (Rab40): Rab40<CRISPR> (adult stage) PMID:33666175
- rdgB (retinal degeneration B): rdgB<9> PMID:32716137
- SCAR (SCAR): SCAR<unspecified> (third instar larval stage) PMID:21900504
- sdk (sidekick): sdk<Δ15> PMID:29361567; sdk<MB05054> PMID:29361567
- shi (shibire): shi<1> (pupal stage) PMID:31371377
- Slik (Sterile20-like kinase): Slik<1> (pupal stage, somatic clone) PMID:31371377
- sty (sprouty): sty<Δ5> PMID:15966904
- svp (seven up): svp<1> (somatic clone) PMID:15509769; svp<1> (somatic clone) PMID:21215264
- Synd (Syndapin): Synd<661T> (adult stage) PMID:31371377; Synd<661T> (adult stage, somatic clone) PMID:31371377; Synd<661T> (pupal stage, somatic clone) PMID:31371377

Further genes annotated to more specific terms (104):
- Egfr (Epidermal growth factor receptor)
- Ras64B (Ras oncogene at 64B)
- Ptp69D (Protein tyrosine phosphatase 69D)
- ninaG (ninaG)
- shakB (shaking B)
- CadN (Cadherin-N)
- retn (retained)
- eddy (eddy)
- fzr (fizzy-related)
- Jra (Jun-related antigen)
- Vps4 (Vacuolar protein sorting 4)
- mbl (muscleblind)
- so (sine oculis)
- rno (rhinoceros)
- diva (divagari)
- phyl (phyllopod)
- dgo (diego)
- Apc (APC-like)
- ttk (tramtrack)
- limbo (limbo)
- Pcyt1 (Phosphocholine cytidylyltransferase 1)
- Rheb (Ras homolog enriched in brain)
- cutlet (cutlet)
- rdgA (retinal degeneration A)
- cpy (clumpy)
- eql (equatorial-less)
- eya (eyes absent)
- Su(rdgB)116 (Su(rdgB)116)
- Sos (Son of sevenless)
- Raf (Raf oncogene)
- faf (fat facets)
- fz (frizzled)
- pk (prickle)
- msk (moleskin)
- Parp1 (Poly-(ADP-ribose) polymerase 1)
- wgn (wengen)
- cno (canoe)
- ave (aveugle)
- heca (headcase)
- Nrt (Neurotactin)
- dsh (dishevelled)
- ben (bendless)
- oc (ocelliless)
- esc (extra sexcombs)
- B-H1 (BarH1)
- TfIIA-S (Transcription-factor-IIA-S)
- Cnx99A (Calnexin 99A)
- CSN5 (COP9 signalosome subunit 5)
- sli (slit)
- PIP82 (PIP82)
- spi (spitz)
- stan (starry night)
- Rap1 (Rap1 GTPase)
- Liprin-alpha (Liprin-alpha)
- cnk (connector enhancer of ksr)
- M80-A32
- unk (unkempt)
- ro (rough)
- Rab6 (Rab6)
- sev (sevenless)
- DCTN1-p150 (Dynactin 1, p150 subunit)
- N (Notch)
- ninaA (neither inactivation nor afterpotential A)
- Lar (Leukocyte-antigen-related-like)
- ari-1 (ariadne 1)
- dock (dreadlocks)
- rdgC (retinal degeneration C)
- psq (pipsqueak)
- sina (seven in absentia)
- sbb (scribbler)
- klar (klarsicht)
- Delta (delta)
- vid (visual system disorganizer)
- aop (anterior open)
- Cds (CDP-diacylglycerol synthase)
- dac (dachshund)
- msn (misshapen)
- Vang (Van Gogh)
- Sema1a (Semaphorin 1a)
- otk (off-track)
- not (non-stop)
- fj (four-jointed)
- dx (deltex)
- brn (brainiac)
- Lrpprc2 (Leucine-rich pentatricopeptide repeat containing 2)
- prom (prominin)
- Dsor1 (Downstream of raf1)
- egh (egghead)
- rdgB::Rnor\Pitpna
- lz (lozenge)
- rasp (rasp)
- rl (rolled)
- ft (fat)
- stg (string)
- trp (transient receptor potential)
- sens (senseless)
- mask (multiple ankyrin repeats single KH domain)
- bif (bifocal)
- Ras85D (Ras oncogene at 85D)
- ds (dachsous)
- emc (extra macrochaetae)
- Tsc1 (Tsc1)
- aos (argos)
- ort (ora transientless)
